Organism: Homo sapiens
Source: Harmonizome dataset HPO Gene-Disease Associations
Set type: phenotype
Association: gene-phenotype associations by mapping disease genes to disease phenotypes
Measurement: association by data aggregation

Genes (11):
- RYR1 (ryanodine receptor 1)
- SLC52A3 (solute carrier family 52 member 3)
- STAC3 (SH3 and cysteine rich domain 3)
- TPM2 (tropomyosin 2)
- TAFAZZIN (tafazzin, phospholipid-lysophospholipid transacylase)
- NEB (nebulin)
- UBA1 (ubiquitin like modifier activating enzyme 1)
- DPM2 (dolichyl-phosphate mannosyltransferase subunit 2, regulatory)
- ACTA1 (actin alpha 1, skeletal muscle)
- GMPPB (GDP-mannose pyrophosphorylase B)
- SLC6A8 (solute carrier family 6 member 8)

Gene set: myopathic facies
A facial appearance characteristic of myopathic conditions. The face appears expressionless with sunken cheeks, bilateral ptosis, and inability to elevate the corners of the mouth, due to muscle weakness. (Human Phenotype Ontology, HP_0002058)
Link: http://compbio.charite.de/hpoweb/showterm?id=HP:0002058
